growth plate cartilage chondrocyte differentiation (GO:0003418)
Homo sapiens, miEAA, GO Annotations indirect mature

microRNAs (32):
hsa-miR-124-3p, hsa-miR-193b-3p, hsa-miR-203a-3p, hsa-miR-3138, hsa-miR-3148, hsa-miR-3155a, hsa-miR-3155b, hsa-miR-3191-5p, hsa-miR-324-5p, hsa-miR-326, hsa-miR-330-5p, hsa-miR-3689d, hsa-miR-4487, hsa-miR-4495, hsa-miR-449b-3p, hsa-miR-4520-3p, hsa-miR-4633-3p, hsa-miR-484, hsa-miR-516b-5p, hsa-miR-518c-5p, hsa-miR-548e-5p, hsa-miR-5680, hsa-miR-593-3p, hsa-miR-6134, hsa-miR-6500-5p,
hsa-miR-6764-3p, hsa-miR-6824-3p, hsa-miR-6851-5p, hsa-miR-6874-5p, hsa-miR-7847-3p, hsa-miR-8071, hsa-miR-877-3p
